Pou4f3 (POU domain, class 4, transcription factor 3)
Mus musculus, TFLink, small-scale evidence

Targets (1):
- Myo6 (myosin VI): inferred by curator [TRRUST]; PMID 24535414, 29087512
